Gene set: hat1
Organism: Homo sapiens
Source: Harmonizome dataset GeneRIF Biological Term Annotations
Set type: biological term
Association: gene-biological term associations from literature-supported statements describing functions of genes
Measurement: association by literature curation
histone acetyltransferase 1. The protein encoded by this gene is a type B histone acetyltransferase (HAT) that is involved in the rapid acetylation of newly synthesized cytoplasmic histones, which are in turn imported into the nucleus for de novo deposition onto nascent DNA chains. Histone acetylation, particularly of histone H4, plays an important role in replication-dependent chromatin assembly. Specifically, this HAT can acetylate soluble but not nucleosomal histone H4 at lysines 5 and 12, and to a lesser degree, histone H2A at lysine 5. Alternatively spliced transcript variants have been identified for this gene. [provided by RefSeq, Jun 2009] (NCBI Entrez Gene Database, 8520)

Genes (4):
- H3-4 (H3.4 histone, cluster member)
- AGTR1 (angiotensin II receptor type 1)
- HAT1 (histone acetyltransferase 1)
- H4C16 (H4 histone 16)
